Organism: Candida tropicalis MYA-3404
Source: Gene Ontology annotations
Aspect: molecular function
Evidence codes: IEA electronic annotation

Genes annotated directly: enables, IEA (8):
- DAL81 (Dal81p)
- HAP43 (Hap43p)
- MBF1 (Mbf1p)
- NGG1 (histone acetyltransferase)
- SNF2 (SWI/SNF catalytic subunit)
- SPT7 (SAGA histone acetyltransferase complex subunit)
- STP2 (Stp2p)
- TAC1 (Tac1p)

GO term: transcription coactivator activity
A transcription coregulator activity that activates or increases the transcription of specific gene sets via binding to a DNA-binding transcription factor at a specific genomic locus, either on its own or as part of a complex. Coactivators often act by altering chromatin structure and modifications. For example, one class of transcription coactivators modifies chromatin structure through covalent modification of histones. A second class remodels the conformation of chromatin in an ATP-dependent fashion. A third class modulates interactions of DNA-bound DNA-binding transcription factors with other transcription coregulators. A fourth class of coactivator activity is the bridging of a DNA-binding transcription factor to the general (basal) transcription machinery. The Mediator complex, which bridges sequence-specific DNA binding transcription factors and RNA polymerase, is also a transcription coactivator.
Identifier: GO:0003713
Synonyms: transcription co-activator activity
Parent terms: is a transcription coregulator activity
